Organism: Homo sapiens
Source: Enrichr library Rummagene signatures
Set type: gene sets mined from supplementary tables of open-access papers
Resource: https://rummagene.com/

Labelled up (201):
ACMSD, ACSL4, ADCY3, AFTPH, ALDH3B1, ALG12, ANKH, ANKRD12, ANO6, AP4E1, ASCC3, ATF6, ATP13A4, ATP6V1C1, ATP8B1, ATP9B, AVL9, BCAN, BCAP29, C8orf44-SGK3, CABLES1, CACYBP, CBY1, CC2D1B, CCDC180,
CCNT2, CD24, CENPH, CEP83, CERCAM, CHCHD1, COLEC12, CPNE1, CUZD1, DDX11, DDX11L8, DDX12P, DGUOK, DIMT1, DIPK1B, DISP1, DOCK7, DYNLT2B, EBF1, ECT2L, EIF3E, EMC3, ENAH, ENPP4, ERICH2,
ERO1A, FABP5, FABP5P3, FAM174B, FAM24A, FAM24B, FARP1, FBXL19, FLVCR1, FOXN3, FOXP4, FSD2, GALNT4, GCLC, GCSAM, GON7, GPR107, GRB2, H2AC18, H2AC19, HAT1, HCCS, HDAC5, HHAT, HNRNPU,
HYOU1, IL6ST, INKA2, IPO11, IPPK, IRAK1, ITGB1, JARID2, JPT1, KANK1, KLC1, KRTAP5-10, KRTAP5-2, KRTAP5-7, KTN1, LAMB1, LYRM2, MAPKAPK5, MARCO, MAT2A, MATR3, MAZ, MBNL1, MCF2L, MCM3AP,
MCPH1, MCU, MDN1, MELTF, MIA3, MKLN1, MMS22L, MSH2, MYLK, NASP, NCAPG2, NDUFV2, NFE2L1, NFKBID, NPAS2, NUDT13, NUDT19, OAZ3, PAK3, PDCD6IP, PDK1, PEDS1, PEDS1-UBE2V1, PELI1, PELP1,
PFN2, PHF20L1, PI4KB, PIK3CD, PLCB1, PLIN1, POC1B, POC1B-GALNT4, POLR1C, PPFIA1, PRKAR2A, PRRT3, PTGFRN, PTPRC, PTPRM, RAI1, RALBP1, RBM12, RBM3, RCC1L, RIPK2, RNASEH1, RNF220, RPP40, SCG5,
SCNM1, SCNN1G, SEC62, SGK3, SH3D19, SH3GLB1, SIPA1L3, SKA2, SLC16A7, SLC24A5, SLC35D4, SLC39A1, SLC45A4, SOCS3, SP5, STK3, SVIL, TACC1, TBC1D8, TCP11L2, TGFB2, TM4SF1, TM4SF19, TMOD4, TNFRSF10A,
TNFRSF10B, TNFRSF10C, TNFRSF10D, TRIM2, TRIM37, TRIM39, TRIM52, TRNAU1AP, TRPC4, TSNAX, TSPAN3, TTC21B, TTN, TUBA1B, TUBB2A, UBR7, USP27X, WWTR1, ZBTB37, ZFHX3, ZFPM2, ZHX2, ZNF280D, ZNF521, ZNFX1,
ZSWIM5

Gene set: PMC7427719-13046 2020 1664 MOESM5 ESM.xls-up Test Vs ctrl-Unnamed 20
Study: PMC7427719
